TET1 (tet methylcytosine dioxygenase 1)
Homo sapiens, ChIP-Atlas target genes

Method: ChIP-seq peaks within 1 kb of the transcription start site, averaged over public experiments; at most 1,000 genes are listed

Genes ranked by mean peak score (1000):
MTRNR2L2, ASXL1, IREB2, DENR, MTRNR2L8, ERCC6L2, SPATC1L, RPS11, CDK12, PPP4R3B, PTPN4, ZBED11, NAA35, NOP14, GRK4, ARF3, PSMD5, MAP2K2, CHAF1A, BTBD10, PUF60, SKA3, MRPL57, PRDX1, MAPK14,
SEC22C, NKTR, QRICH1, TTC23, LRRC28, NCAPG, TUBGCP5, MARCHF7, STXBP4, COX11, RPS19, UHRF2, VDAC3, PBLD, HNRNPH3, KIN, ATP5F1C, COQ9, CIAPIN1, RPL12, LRSAM1, RFC5, EFHC1, SMG5, STYXL1,
TRAPPC2, SEC62, OFD1, DARS1, SPAG16, ZNF286A, MAK16, SUPT5H, SRSF10, CFAP70, MICOS10-NBL1, MICOS10, SRCAP, LOC730183, FAM135A, DRC4, ANKFY1, TMEM209, RPL10A, SPDL1, FSIP1, COPB2, TGOLN2, MAP10, AKAP11,
RPS28, NDUFA7, TIPIN, NPTN, HSPA4, KSR2, TMEM18, HSBP1, CD2AP, RC3H2, ATF2, SEPTIN7, MATR3, NAA38, CYB5D1, ECHS1, HERC1, SLC25A11, RNF167, MMS22L, ERGIC2, CCT8, PARPBP, NUP37, EIF5,
SMNDC1, ZNF346, SMC1B, RIBC2, LUC7L2, RPS6, MAD1L1, NPM1, NOL11, POLDIP3, ZNF582, SETDB2, COASY, CAB39L, ETFA, RBM15, CDC20, DCTN2, ZFP91, LPXN, SNX5, MGME1, MED1, WDR77, UBE2D3,
ATP5PB, TAS1R1, NOL9, WDR73, JOSD2, SLC15A4, PPP1R12A, VMAC, NDUFA11, TAOK1, DHX37, DNAJC27, ZNF414, TADA3, ARPC4-TTLL3, ARPC4, EHD1, ADAT1, MPC2, DCAF6, EMD, C6orf89, ZZZ3, TZMP1, CCNC,
SPRTN, EXOC8, ATF7-NPFF, ATF7, NSUN3, DHFR2, CSDE1, ANKRD13C, NCOA4, C1orf74, SF1, DZIP3, CIP2A, ETF1, TTC32, STRIP1, IMP3, ZBTB2, RPL17-C18orf32, RPL17, RELCH, PIGN, SUGP1, MAU2, AKAP1,
CEP350, MED23, ZNF420, EIF4A3, BCLAF1, PCMTD1, INTS13, FGFR1OP2, TMCO1, MAGOHB, ZFC3H1, THAP2, TAB3, PURA, CDC5L, ZNG1E, THAP1, MRPS7, GGA3, ASNSD1, ASDURF, CUL3, XPC, TCF3, LSM3,
ZNF219, GRB2, RALBP1, VTI1B, MYEF2, CTXN2, SMARCAL1, WASHC4, RTTN, USP47, EXOSC10, H4C15, H4C14, CNPY2, STK38L, FAM76A, SRRT, ZCCHC14, HSPA12A, ENO4, BANP, GDI2, UBR3, RGPD2, RGPD1,
SMIM10L1, SLC25A4, PRH1-TAS2R14, CCDC77, C5orf24, POP7, ZNF850, WDR27, SMDT1, NFYC, ELMOD2, ZNG1C, C6orf120, YY1, HSPA9, H2AC19, H2AC18, ZYG11A, RAPGEF6, PLAG1, CHCHD7, ZNG1F, CREBZF, USP54, USP53,
TSPYL1, PTPN1, GORASP2, DSE, UPF3A, TRIM37, MICU2, MAP3K7, CARMIL1, RPS3A, REV3L, CCNG1, PIGW, MYO19, KAZALD1, ERLIN2, BRPF1, LTV1, GLCE, CHST7, SMG7, SRP19, SFR1, ZNF829, ZNF568,
NANP, ADNP, MOB1B, GTF2H2C_2, GTF2H2, TARDBP, RAB33B, PTTG1, PDRG1, NMNAT1, LZIC, CLP1, PIAS1, IKZF5, HSPA2, ACADSB, ZNF302, TOR1AIP1, NUDT2, KIF24, SSR4, IDH3G, AHCTF1, SLC13A3, KIAA1191,
BCAS3, SETD5, RPL5, SMARCA5, IFRD1, SHPRH, PTGES3, PSMB2, CCNJ, LRP6, CCNT1, ATP6V1H, ASH2L, YOD1, PFKFB2, GPATCH3, CUL5, RPL27A, AGBL3, RPS2, PHF5A, CLPB, ACO2, ZNF354C, RSPH3,
ERICH6, ATAD2, WDR44, CLPTM1, PRC1, MTRF1L, HNRNPA0, PMF1-BGLAP, PMF1, COXFA4, EVI5L, ZNF136, CTDP1, CDC73, RNPC3, PXMP2, POLE, MYH7B, MTMR8, GSS, ABI1, ZNF571, ZNF540, OXNAD1, DPH3,
THAP5, RNASEH2C, MYBL1, INPP5F, DNAJB9, NFATC2IP, ARLN, PCIF1, KLF5, USP30, BCAR3, TATDN3, PSMG2, ORC2, NSL1, CEP76, ANKRD18A, TRDMT1, SMC4, PRPF4, IFT80, PABIR1, CDC26, CACYBP, ADISSP,
ZNF566, SLC35B4, PEX3, MRPS14, EEF1A1, ADAT2, PIK3R3, LIN7C, ALKBH5, AGL, THAP7, SREK1, MYSM1, DSG2, ZNF614, RASAL2, PHF12, MBTPS1, ASCC1, ANAPC16, VPS13B, STYX, LRRC37A3, GTF2H2C, ANAPC5,
AGA, SIPA1L1, TMED5, RPL26, PPP1R2, PNPLA8, PARP2, NOP16, NDUFS7, HIGD2A, FBXO5, CCDC18, ZNF124, ZBTB11, SPC25, SNRPE, SLC39A7, RXRB, ITFG2, CDK11B, AP3S2, VMP1, UGP2, TANK, SORT1,
SEC61A1, SBNO1, PTRH2, MTHFD1, MOB1A, KLHL8, CENPC, UBR4, STIL, SMARCD2, RPS15A, RPL26L1, RAB11B, SP2, NSUN7, LOC100421372, HSPA14, CSNK1G3, CDNF, ACAD9, ZNF76, HAGH, FAHD1, SMARCE1, SKP2,
PPP1R42, PKN2, NBPF1, LMBRD2, LIG4, ABHD13, SLC12A2, GCA, EXOSC9, DNAJA3, USP35, TDP2, SAR1B, RIPK2, RAB1A, MPHOSPH10, MCEE, KCTD21, EFCAB14, CSE1L, COMMD1, CCT4, ACOT13, RFX1, POLR2E,
KMT2A, KHDRBS2, CLTC, CCDC59, ZBTB45, RRM1, MRPL39, GALNT13, CTR9, ATAD3A, RGPD8, RGPD6, RGPD5, PRKAG1, PEMT, ERO1B, DNAJB1, SLMAP, SAXO1, RRAGA, SUPT16H, SRSF2, SLC25A26, MRPS18B, MFSD11,
ICE2, CNOT4, ZNF260, TSC1, SAFB2, SAFB, S1PR4, RCC1, PRRC1, NAP1L4, GFI1B, ZBTB42, WNK3, VIPAS39, TMEM128, RALGAPA2, MRTFB, CNTLN, AHSA1, STX18, SAP18, RNLS, NEO1, IMPACT, FIP1L1,
FAM151B, FAM13B, CSTF2T, CNP, CHMP7, BZW1, AXDND1, APC, ZNF549, TXNL1, RWDD1, RRM2, RBBP8, MRPL45, MAPKAPK5, LIMK2, ITGB1BP1, GID8, DIDO1, CPSF3, SAMTOR, MAN2C1, HIBCH, ARB2A, CEP152,
SPINT2, SNRNP70, SAMHD1, RPL7A, PDCD6, NOTCH2NLA, MED22, H4C11, GTF3C3, FBXL18, EIF2S2, TSACC, RABL2B, FBXO8, CEP44, CCT3, AZIN1, ATP5MC1, UBE2F, SLC25A6, RMI1, RERG, PIGC, PCCB, NPRL3,
LOC389831, IBTK, HNRNPK, EIF3A, DCAF8, TP53RK, THRAP3, PSTK, ATP5MC3, XRN2, WEE1, TMEM45A, STK40, RPL27, PSIP1, PARD6B, NUMA1, LRTOMT, GNE, FASTKD2, EIF3M, DHX40, DEPDC7, DDX46, DBR1,
CLDN10, ADK, ZNF655, UCHL1, TFPI2, SLC25A3, PCM1, MFSD8, MED11, CFAP206, ABHD18, SOWAHC, SNUPN, SERP1, SEPTIN10, RBM26, PTRHD1, PDHX, NOLC1, MTCH2, GSAP, EIF4A2, EIF2A, CENPO, C10orf143,
ARL6IP1, APIP, ZBTB37, TXNDC15, THAP12, SMIM13, RPS7, PPM1K, MRPS23, KPNA2, HSPH1, GVQW3, EXO5, CDCA7L, ARHGEF12, ZSWIM4, UMAD1, ME2, KIAA1586, HMCN1, ATOH7, RMDN2, NRBF2, FRYL, CTNNB1,
ZNF621, ZNF335, ZFP2, TMEM9B, SUCLG2, GPR161, TAF3, SSBP1, SMIM11B, SMIM11, OIP5, NUSAP1, NUDT5, LANCL2, KTN1, GLS, DCLRE1B, CDC123, AP4B1, VDAC2, TTC23L, SLC33A1, WBP1L, TNPO1, VMA12,
STX5, SS18, RNF187, RASSF1, RAD52, PTGR2, POLDIP2, PARK7, NOB1, MRTO4, HNRNPH1, HEXA, SACK1D, EMC1, EIF4G2, ATP7B, AMMECR1L, ALG11, ZNF805, TTK, TTC8, TCAF2, TAF8, SYS1, SELENOF,
SEC63, HS2ST1, GABPA, FBXL12, CYRIB, COX18, CCDC83, CBLL1, ATP5PF, ZNF384, ZCWPW2, VRK1, VPS35, UBAP2, TIPRL, RFC3, PRRC2A, PET117, OCEL1, NONO, LRRC58, KAT14, HSF2, HDAC2, GASK1A,
FNDC3A, AZI2, ARF4, ANTXR2, ZFP30, WDR19, SPATA4, SLC38A1, SEC22A, RAD18, H4C12, CTSL, COA1, DORIP1, ATR, ACAP2, ZNF425, ZNF398, TAF1B, SAR1A, NOTCH2NLC, NDUFAF4, METTL16, KLHL32, IMMP2L,
FBXO31, CEP85, CAND1, CAD, TRAF6, TOMM22, SYNJ1, SMARCC1, RICTOR, RBPJ, RAG1, PROM1, PDHB, PCF11, PACRGL, OTULINL, KLHL24, DAZAP2, CLASP2, ANKRD36C, AGPS, ZNF846, SPNS1, RPE, PMS1,
ORMDL1, IGSF11, HNRNPA2B1, GTF2IRD2B, CBX3, CALM2, ZNF790, ZNF345, UBE2N, TSNAXIP1, TAF15, SPG11, SF3A3, SEC11A, SCG3, RANBP10, PTPRO, PRMT6, PPAN-P2RY11, PPAN, PIGF, PHIP, PEX2, MANBA, ITGAV,
HDAC6, GPX1, DLG1, DCDC2C, CRIPT, COG2, CCDC90B, BMS1, WRNIP1, UTP23, THADA, STXBP3, RAB11A, PRKAB1, POR, POLR2J3, PMVK, PDPR, MAP3K13, MAP1B, KLHL18, KIF9, ELAC2, EIF2D, CNPY3,
CMAS, CHUK, CCT7, WDR11, UBL3, TMEM267, TMEM107, POU2F1, PHKA2, IRF6, H2AX, FAM24B, DNAJC25-GNG10, DNAJC25, CRBN, CDCA7, AP1G1, ZNF543, TRIM59, TRIM36, TIGD1, THNSL1, STX6, STARD7, PSAT1,
NBEAL1, MRPS18C, MRM3, MIER1, MGAT1, HELQ, GLOD4, EIF4E2, DNAI4, CSRP2, CNNM2, ATF4, ZKSCAN2, WDR6, TRPM3, TRIM26, TMEM217, TMEM127, TIMM10B, TBC1D22B, TAX1BP3, RANBP3, PRMT5, PLS1, NFATC3,
MORN2, ISY1-RAB43, ISY1, INTS12, HSPA8, HEXIM2, GTF3C5, GSTCD, EMC6, DHX57, CSNK2A1, COPS7B, CNDP2, CIAO1, AVPI1, ARFIP2, WDPCP, TROAP, TIGD4, NUDCD1, MDH1, KIF22, GTF2A1, CISD1, ARFIP1,
ZNF100, VPS4B, TSGA10, TIMM22, SNX17, SH3BP5L, SERBP1, SC5D, RPL7, RDH10, PDCD6IP, NOL7, MIS18BP1, KBTBD6, HASPIN, FBXO38, EIF2B4, CEP120, CAMLG, C2orf15, ZNF527, ZNF143, ZC3H6, TM9SF4, TDRKH,
SLC24A1, RALGAPB, RABL2A, RAB3A, PSMA1, PRPF40A, PDE3B, OXR1, NEMP1, KAT6A, INTS14, HNRNPR, HDHD2, GPBP1, COX5B, CHFR, CDIN1, B9D1, ARL6IP6, ZNF544, PPP5C, NDUFB6, MCM9, KIZ, DPY19L4,
CIT, ZNF410, ZNF189, TXNDC16, TMEM242, STRBP, SPTY2D1, SLF1, SLC37A3, RNF168, RHOT1, POLR3B, PLD3, PCTP, MSMO1, MRPL50, MICU3, KIAA0825, GPR137C, GATAD2A, EIF4A1, DRG1, CDC14B, C19orf47, BTG2,
B3GALNT2, ALDH3A1, ZNF620, ZDHHC6, VTI1A, TBCCD1, SIRT2, RPL36AL, PDE4D, PCID2, NUDCD3, NFKBIB, MSANTD4, MGAT2, LY75-CD302, LY75, GOLGA1, GLO1, FAM133B, DNAJB11, DDX1, CYCS, CUL4A, BLOC1S5, ZNF771
